# PMC6025799 F2

Organism: Homo sapiens
Source: Enrichr library PFOCR Pathways 2023
Set type: genes read from a pathway figure of a published paper
Resource: https://pfocr.wikipathways.org/

Genes (11):
PTEN RGS4 MAPK4 CD44 IGF2BP1 C2 RAC1 ACTB MKI67 AKT1 PTGS2

Study: PMC6025799
